Compound: OCTOTROPINE METHYLBROMIDE
Species: Homo sapiens
Database: DGIdb

Targets (4):
- CHRM1 (cholinergic receptor muscarinic 1): inhibitor; ChEMBL, TEND, TdgClinicalTrial
- CHRM2 (cholinergic receptor muscarinic 2): TEND, TdgClinicalTrial
- CHRM3 (cholinergic receptor muscarinic 3): inhibitor; ChEMBL, TEND, TdgClinicalTrial
- CHRM5 (cholinergic receptor muscarinic 5): TTD
